GO term: positive regulation of biomineral tissue development
Species: Macaca mulatta
Database: Gene Ontology annotations
Description: Any process that activates or increases the frequency, rate or extent of biomineral tissue development, the formation of hard tissues that consist mainly of inorganic compounds.
Identifier: GO:0070169
Parent terms: is a positive regulation of developmental process; is a regulation of biomineral tissue development
Regulates: positively regulates biomineral tissue development
Child terms with annotated genes: positive regulation of bone mineralization (30); positive regulation of tooth mineralization (4)
Aspect: biological process
Evidence codes: IEA electronic annotation

Genes annotated directly (2):
- AMTN (amelotin): involved in, IEA
- FBXO5 (F-box protein 5): involved in, IEA

Further genes annotated to more specific terms (33):
FBN2, PKDCC, NELL1, CFTR, BMPR1A, BMPR1B, BMP4, ACTN3, ACVR2A, WNT4, KL, CCN1, PTN, RUFY3, ALOX5, GPM6B, BMP6, ATRAID, PTH, BMPR2, ANO6, ACVR1, WNT6, SLC20A2, ATP2B1,
ACVR2B, BMP7, TMEM119, SLC8A1, OSR1, ISG15, BMP2, FZD9
